Organism: Homo sapiens
Source: Human Phenotype Ontology gene annotations

Genes in whose patients this phenotype was looked for and not seen (1):
- FTH1 (ferritin heavy chain 1): hemochromatosis type 5 (OMIM:615517, 0/4)

Further genes annotated to more specific terms (2):
TF, ALB

Phenotype: Abnormal circulating transferrin concentration
Any deviation from the normal concentration of transferrin in the blood circulation.
Identifier: HP:0032385
Synonyms: Abnormal circulating transferrin level; Abnormal serotransferrin level
Parent terms: is a Abnormal circulating beta globulin concentration
Child terms with annotated genes: Atransferrinemia (1); Elevated circulating transferrin concentration (1)
